positive regulation of DNA catabolic process
Mus musculus, Gene Ontology annotations

Any process that activates or increases the frequency, rate or extent of DNA catabolic process.

Identifier: GO:1903626
Synonyms: positive regulation of DNA breakdown; positive regulation of DNA catabolism; positive regulation of DNA degradation; up regulation of DNA breakdown; up regulation of DNA catabolic process; up regulation of DNA catabolism
Parent terms: is a positive regulation of catabolic process; is a positive regulation of DNA metabolic process; is a regulation of DNA catabolic process
Regulates: positively regulates DNA catabolic process
Child terms with annotated genes: positive regulation of apoptotic DNA fragmentation (7)
Aspect: biological process
Evidence codes: ISO sequence orthology

Genes annotated directly (1):
- Atm (ataxia telangiectasia mutated): involved in, ISO

Further genes annotated to more specific terms (7):
Bax, Casp3, Endog, Gata5, Hsf1, Igfbp3, Il6
